decreased replication fork arrest at MPS1 barrier
Schizosaccharomyces pombe, PomBase single-locus phenotype annotations

A cellular process phenotype observed in the vegetative growth phase of the life cycle in which replication fork arrest at the MPS1 barrier in the mating-type locus occurs to a lower extent than normal.

Identifier: FYPO:0006602
Synonyms: decreased replication fork arrest at MPS1 barrier during vegetative growth; decreased replication fork arrest at MPS1 element; reduced replication fork arrest at MPS1 barrier
Parent terms: is a decreased replication fork arrest at mating-type locus

Genes whose perturbation gives this phenotype (3):
- mrc1 (claspin): mrc1delta (deletion, gel electrophoresis) PMID:26201080; mrc1-A700T (amino_acid_mutation, Not assayed or wild type, gel electrophoresis) PMID:26201080; mrc1delta221-284 (partial_amino_acid_deletion, Not assayed or wild type, gel electrophoresis) PMID:26201080; 1 more
- swi3 (replication fork protection complex subunit Swi3): swi3-146 (unknown, Not assayed or wild type, gel electrophoresis) PMID:11030618
- swi1 (replication fork protection complex subunit Swi1): swi1-111 (unknown, Not assayed or wild type, gel electrophoresis) PMID:11030618
